Organism: Homo sapiens
Source: singleCellBase
Tissue: Pancreas

Markers, PMID 32579880 (1):
TYROBP

Cell type: Immune cells, Pancreas
Papers: A Human Pluripotent Stem Cell-based Platform to Study SARS-CoV-2 Tropism and Model Virus Infection in Human Cells and Organoids
